NEDD8 ligase activity
Mus musculus, Gene Ontology annotations

Catalysis of the transfer of NEDD8 to a substrate protein via the reaction X-NEDD8 + S = X + S-NEDD8, where X is either an E2 or E3 enzyme, the X-NEDD8 linkage is a thioester bond, and the S-NEDD8 linkage is an isopeptide bond between the C-terminal amino acid of NEDD8 and the epsilon-amino group of lysine residues in the substrate.

Identifier: GO:0061663
Parent terms: is a NEDD8 transferase activity; is a ubiquitin-like protein ligase activity
Aspect: molecular function
Evidence codes: IEA electronic annotation; ISO sequence orthology; ISS sequence or structural similarity

Genes annotated directly (4):
- Mdm2 (MDM2 proto-oncogene): enables, IEA; ISO
- Rbx1 (ring-box 1): enables, IEA; ISS; ISO
- Rnf7 (ring finger protein 7): enables, IEA; ISS; ISO
- Rnf7l (ring finger protein 7 like): enables, IEA; ISO
